Relations of Homo sapiens POMK in curated interaction databases, through Pathway Commons

POMK interacts with A4GNT (BioGRID) [PMID 33961781]; ABCB6 (IntAct/BioGRID) [PMID 32707033]; ABHD12 (IntAct/BioGRID) [PMID 32707033]; ACSL3 (IntAct/BioGRID) [PMID 32707033]; ACSL4 (IntAct/BioGRID) [PMID 32707033]; ADGRG5 (IntAct/BioGRID) [PMID 28514442, 33961781]; AGPAT1 (IntAct/BioGRID) [PMID 32707033]; AGPAT4 (IntAct/BioGRID) [PMID 32707033]; ALDH3A2 (IntAct/BioGRID) [PMID 32707033]; ALG1 (IntAct/BioGRID) [PMID 32707033]; ALG10 (BioGRID) [PMID 26186194]; ALG3 (IntAct/BioGRID) [PMID 32707033]; ALG5 (BioGRID) [PMID 26186194]; APMAP (IntAct/BioGRID) [PMID 32707033]; AQP3 (BioGRID) [PMID 33961781]; ARCN1 (IntAct/BioGRID) [PMID 32707033]; ARV1 (IntAct/BioGRID) [PMID 26186194, 28514442]; ASPH (IntAct/BioGRID) [PMID 32707033]; ATP1A1 (IntAct/BioGRID) [PMID 32707033]; ATP2A2 (IntAct/BioGRID) [PMID 32707033]; ATP5F1D (IntAct/BioGRID) [PMID 32707033]; ATP5F1E (IntAct/BioGRID) [PMID 32707033]; ATP5MC1 (IntAct/BioGRID) [PMID 26186194, 28514442, 33961781]; ATP5MG (IntAct/BioGRID) [PMID 32707033]; ATP5PB (IntAct/BioGRID) [PMID 32707033].
POMK interacts with ATP5PD (IntAct/BioGRID) [PMID 32707033]; ATP5PF (IntAct/BioGRID) [PMID 32707033]; ATP5PO (IntAct/BioGRID) [PMID 32707033]; AUP1 (IntAct/BioGRID) [PMID 32707033]; AVPR2 (BioGRID) [PMID 33961781]; B3GAT3 (IntAct/BioGRID) [PMID 32707033]; B3GNT2 (BioGRID) [PMID 33961781]; B4GALT1 (BioGRID) [PMID 26186194]; B4GALT3 (IntAct/BioGRID) [PMID 26186194, 28514442, 33961781]; B4GAT1 (IntAct/BioGRID) [PMID 32707033]; BMPR1B (BIND/HPRD) [PMID 15761153]; BRI3BP (IntAct/BioGRID) [PMID 32707033]; BRIP1 (IntAct/BioGRID) [PMID 26186194, 28514442, 33961781]; BSG (IntAct/BioGRID) [PMID 32707033]; C3AR1 (IntAct/BioGRID) [PMID 28514442, 33961781]; CANX (IntAct/BioGRID) [PMID 26186194, 28514442, 32707033, 33961781, 35271311]; CCL18 (BioGRID) [PMID 33961781]; CD1E (BioGRID) [PMID 33961781]; CD3D (BioGRID) [PMID 33961781]; CD79B (IntAct/BioGRID) [PMID 28514442, 33961781]; CDIPT (IntAct/BioGRID) [PMID 32707033]; CDS2 (IntAct/BioGRID) [PMID 32707033]; CEPT1 (IntAct/BioGRID) [PMID 32707033]; CERS1 (IntAct/BioGRID) [PMID 32707033]; CERS2 (IntAct/BioGRID) [PMID 26186194, 28514442, 32707033, 33961781].
POMK interacts with CERS4 (IntAct/BioGRID) [PMID 32707033]; CERS6 (IntAct/BioGRID) [PMID 26186194, 28514442, 33961781]; CHIA (BioGRID) [PMID 33961781]; CHPF2 (IntAct/BioGRID) [PMID 32707033]; CHST14 (IntAct/BioGRID) [PMID 32707033]; CLGN (IntAct/BioGRID) [PMID 32707033]; CLN6 (IntAct/BioGRID) [PMID 32707033]; CLPTM1L (IntAct/BioGRID) [PMID 32707033]; CLU (IntAct/BioGRID) [PMID 32707033]; CNNM3 (IntAct/BioGRID) [PMID 32707033]; COPA (IntAct/BioGRID) [PMID 32707033]; COPB1 (IntAct/BioGRID) [PMID 32707033]; COPB2 (IntAct/BioGRID) [PMID 32707033]; COPG2 (IntAct/BioGRID) [PMID 32707033]; CPD (IntAct/BioGRID) [PMID 32707033]; CSE1L (IntAct/BioGRID) [PMID 32707033]; CYB5B (BioGRID) [PMID 31536960]; CYB5D2 (IntAct/BioGRID) [PMID 26186194, 28514442, 32707033, 33961781]; DCAKD (IntAct/BioGRID) [PMID 32707033]; DDOST (IntAct/BioGRID) [PMID 32707033]; DDX20 (IntAct/BioGRID) [PMID 32707033]; DGAT1 (IntAct/BioGRID) [PMID 26186194, 28514442, 33961781]; DGKE (IntAct/BioGRID) [PMID 32707033]; DHCR24 (IntAct/BioGRID) [PMID 32707033]; DHCR7 (IntAct/BioGRID) [PMID 32707033].
POMK interacts with DIPK1A (BioGRID) [PMID 26186194]; DIPK1B (IntAct/BioGRID) [PMID 32707033]; DNAJB9 (BioGRID) [PMID 33961781]; DYNC1H1 (IntAct/BioGRID) [PMID 32707033]; EI24 (IntAct/BioGRID) [PMID 32707033]; ELOVL1 (IntAct/BioGRID) [PMID 32707033]; ESYT2 (IntAct/BioGRID) [PMID 32707033]; FANCD2 (IntAct/BioGRID) [PMID 32707033]; FANCI (IntAct/BioGRID) [PMID 32707033]; FAR1 (IntAct/BioGRID) [PMID 32707033]; FASN (IntAct/BioGRID) [PMID 32707033]; FBXO2 (BioGRID) [PMID 33961781]; FDFT1 (IntAct/BioGRID) [PMID 32707033]; FITM2 (BioGRID) [PMID 26186194]; GBA1 (IntAct/BioGRID) [PMID 27173435]; GCGR (BioGRID) [PMID 33961781]; GCN1 (IntAct/BioGRID) [PMID 32707033]; GGCX (IntAct/BioGRID) [PMID 32707033]; GGH (BioGRID) [PMID 33961781]; GGT7 (IntAct/BioGRID) [PMID 32707033]; GHITM (IntAct/BioGRID) [PMID 26186194, 28514442, 32707033, 33961781]; GLUD1 (IntAct/BioGRID) [PMID 32707033]; GNB2 (BioGRID) [PMID 26186194]; GOLGA5 (IntAct/BioGRID) [PMID 26186194, 28514442, 32707033, 33961781]; GOLIM4 (IntAct/BioGRID) [PMID 26186194, 28514442, 33961781].
POMK interacts with GPAT4 (IntAct/BioGRID) [PMID 32707033]; GPR21 (IntAct/BioGRID) [PMID 28514442, 33961781]; GPR89A (BioGRID) [PMID 32707033]; GPR89B (IntAct/BioGRID) [PMID 32707033]; GXYLT1 (BioGRID) [PMID 33961781]; HADHA (IntAct/BioGRID) [PMID 32707033]; HADHB (IntAct/BioGRID) [PMID 32707033]; HBD (BioGRID) [PMID 26186194]; HCCS (IntAct/BioGRID) [PMID 27173435]; HDAC1 (IntAct/BioGRID) [PMID 32707033]; HLA-A (IntAct/BioGRID) [PMID 32707033]; HLA-C (IntAct/BioGRID) [PMID 32707033]; HSCB (IntAct/BioGRID) [PMID 28380382]; HSD17B12 (IntAct/BioGRID) [PMID 32707033]; IER3IP1 (IntAct/BioGRID) [PMID 32296183]; IFNGR2 (BioGRID) [PMID 33961781]; ILVBL (IntAct/BioGRID) [PMID 32707033]; IMPDH2 (IntAct/BioGRID) [PMID 32707033]; ITM2C (IntAct/BioGRID) [PMID 32707033]; KDSR (IntAct/BioGRID) [PMID 26186194, 32707033, 33961781]; KIF5B (IntAct/BioGRID) [PMID 32707033]; KLHL22 (IntAct/BioGRID) [PMID 32707033]; KLK15 (BioGRID) [PMID 33961781]; LETMD1 (IntAct/BioGRID) [PMID 26186194, 28514442, 32707033, 33961781]; LMAN2 (IntAct/BioGRID) [PMID 32707033].
POMK interacts with LMAN2L (IntAct/BioGRID) [PMID 32707033]; LMBR1L (BioGRID) [PMID 31073040]; LPAR1 (IntAct/BioGRID) [PMID 28514442]; LPCAT1 (IntAct/BioGRID) [PMID 32707033]; LPCAT2 (IntAct/BioGRID) [PMID 32707033]; LPCAT3 (IntAct/BioGRID) [PMID 26186194, 28514442, 33961781]; LRP5 (IntAct/BioGRID) [PMID 26186194, 28514442, 32707033, 33961781]; LRP6 (IntAct/BioGRID) [PMID 26186194, 28514442, 32707033, 33961781]; LRPPRC (IntAct/BioGRID) [PMID 32707033]; M6PR (IntAct/BioGRID) [PMID 32707033]; MAGEA8 (BioGRID) [PMID 33961781]; MAGT1 (BioGRID) [PMID 33961781]; MAN1A1 (IntAct/BioGRID) [PMID 32707033]; MAN1B1 (IntAct/BioGRID) [PMID 32707033]; MBOAT7 (BioGRID) [PMID 26186194]; MICOS13 (IntAct/BioGRID) [PMID 32707033]; MME (BioGRID) [PMID 33961781]; MOCS3 (IntAct/BioGRID) [PMID 26186194, 28514442, 33961781]; MON2 (IntAct/BioGRID) [PMID 32707033]; MS4A13 (IntAct/BioGRID) [PMID 32296183]; MT-ND4 (IntAct/BioGRID) [PMID 28514442]; MTX1 (BioGRID) [PMID 26186194]; NAAA (BioGRID) [PMID 33961781]; NAT14 (BioGRID) [PMID 26186194, 33961781]; NUP188 (IntAct/BioGRID) [PMID 32707033].
POMK interacts with NUP210 (IntAct/BioGRID) [PMID 32707033]; OGT (BioGRID) [PMID 32994395]; PGAP4 (BioGRID) [PMID 26186194]; PGRMC1 (IntAct/BioGRID) [PMID 32707033]; PGRMC2 (IntAct/BioGRID) [PMID 32707033]; PIGB (IntAct/BioGRID) [PMID 26186194, 28514442, 33961781]; PIGK (IntAct/BioGRID) [PMID 32707033]; PIGM (IntAct/BioGRID) [PMID 26186194, 28514442, 33961781]; PIGS (IntAct/BioGRID) [PMID 32707033]; PIGT (IntAct/BioGRID) [PMID 32707033]; PKDCC (IntAct/BioGRID) [PMID 26186194, 28514442, 32707033, 33961781]; PLD3 (IntAct/BioGRID) [PMID 32707033]; POMGNT1 (IntAct/BioGRID) [PMID 26186194, 32707033]; POMT1 (BioGRID) [PMID 26186194]; PON2 (IntAct/BioGRID) [PMID 32707033]; PRG2 (BioGRID) [PMID 33961781]; PRKDC (IntAct/BioGRID) [PMID 32707033]; PSEN1 (BioGRID) [PMID 33961781]; PSMC1 (IntAct/BioGRID) [PMID 32707033]; PSMD14 (IntAct/BioGRID) [PMID 32707033]; PSMD7 (IntAct/BioGRID) [PMID 32707033]; PSMD8 (IntAct/BioGRID) [PMID 32707033]; PTDSS1 (IntAct/BioGRID) [PMID 32707033]; PTH2R (BioGRID) [PMID 33961781]; QSOX2 (IntAct/BioGRID) [PMID 32707033].
POMK interacts with RARS2 (IntAct/BioGRID) [PMID 32707033]; RBM14 (IntAct/BioGRID) [PMID 26186194, 28514442, 33961781]; RDH11 (BioGRID) [PMID 26186194]; REEP4 (IntAct/BioGRID) [PMID 26186194, 28514442, 33961781]; RER1 (BioGRID) [PMID 26186194]; RETREG3 (IntAct/BioGRID) [PMID 26186194, 28514442, 33961781]; RFT1 (IntAct/BioGRID) [PMID 32707033]; RPN1 (IntAct/BioGRID) [PMID 32707033]; RPN2 (IntAct/BioGRID) [PMID 32707033]; RPS15 (IntAct/BioGRID) [PMID 32707033]; RRBP1 (IntAct/BioGRID) [PMID 32707033]; RRP12 (IntAct/BioGRID) [PMID 32707033]; RTN3 (IntAct/BioGRID) [PMID 32707033]; RTN4 (IntAct/BioGRID) [PMID 32707033]; S1PR2 (BioGRID) [PMID 26186194]; SCAMP2 (IntAct/BioGRID) [PMID 32707033]; SCD (IntAct/BioGRID) [PMID 32707033]; SCN4A (BioGRID) [PMID 33961781]; SDF2L1 (IntAct/BioGRID) [PMID 32707033, 33961781]; SEC61A1 (IntAct/BioGRID) [PMID 32707033]; SEC61A2 (IntAct/BioGRID) [PMID 32707033]; SEC61B (IntAct/BioGRID) [PMID 32707033]; SFXN4 (IntAct/BioGRID) [PMID 32707033]; SIGMAR1 (IntAct/BioGRID) [PMID 32707033]; SLC16A1 (IntAct/BioGRID) [PMID 32707033].
POMK interacts with SLC19A2 (IntAct/BioGRID) [PMID 26186194, 28514442, 33961781]; SLC22A18 (IntAct/BioGRID) [PMID 28514442]; SLC25A10 (IntAct/BioGRID) [PMID 32707033]; SLC25A11 (IntAct/BioGRID) [PMID 32707033]; SLC35E1 (IntAct/BioGRID) [PMID 32707033]; SLC35F2 (IntAct/BioGRID) [PMID 26186194, 28514442, 33961781]; SLC38A1 (IntAct/BioGRID) [PMID 32707033]; SLC39A14 (IntAct/BioGRID) [PMID 32707033]; SLC39A7 (IntAct/BioGRID) [PMID 32707033]; SLC3A2 (IntAct/BioGRID) [PMID 32707033]; SLC47A1 (IntAct/BioGRID) [PMID 26186194, 28514442]; SLC7A6 (BioGRID) [PMID 33961781]; SMC2 (IntAct/BioGRID) [PMID 32707033]; SMC4 (IntAct/BioGRID) [PMID 32707033]; SPNS1 (IntAct/BioGRID) [PMID 32707033]; SPTLC1 (IntAct/BioGRID) [PMID 32707033]; SRPRA (IntAct/BioGRID) [PMID 32707033]; SRPRB (IntAct/BioGRID) [PMID 32707033]; STT3A (IntAct/BioGRID) [PMID 32707033]; STT3B (IntAct/BioGRID) [PMID 32707033]; SURF4 (IntAct/BioGRID) [PMID 32707033]; TCTN3 (IntAct/BioGRID) [PMID 26638075]; TECR (IntAct/BioGRID) [PMID 32707033]; TGFBR1 (BIND/HPRD) [PMID 15761153]; TGOLN2 (BioGRID) [PMID 35696571].
POMK interacts with TLCD4 (IntAct/BioGRID) [PMID 26186194, 28514442, 33961781]; TM9SF1 (IntAct/BioGRID) [PMID 32707033]; TM9SF2 (IntAct/BioGRID) [PMID 32707033]; TM9SF3 (IntAct/BioGRID) [PMID 32707033]; TMBIM6 (IntAct/BioGRID) [PMID 26186194, 28514442, 33961781]; TMED2 (IntAct/BioGRID) [PMID 32707033]; TMED7 (IntAct/BioGRID) [PMID 32707033]; TMEM106A (BioGRID) [PMID 33961781]; TMEM106C (IntAct/BioGRID) [PMID 32707033]; TMEM120A (IntAct/BioGRID) [PMID 26186194, 28514442, 33961781]; TMEM120B (IntAct/BioGRID) [PMID 26186194, 28514442, 33961781]; TMEM161A (IntAct/BioGRID) [PMID 32707033]; TMEM165 (IntAct/BioGRID) [PMID 32707033]; TMEM169 (BioGRID) [PMID 33961781]; TMEM39B (BioGRID) [PMID 26186194]; TMEM59 (IntAct/BioGRID) [PMID 32707033, 33961781]; TMEM59L (IntAct/BioGRID) [PMID 32707033]; TMPPE (BioGRID) [PMID 26186194]; TMPRSS13 (BioGRID) [PMID 33961781]; TMX3 (IntAct/BioGRID) [PMID 32707033]; TNFSF9 (BioGRID) [PMID 26186194]; TRAM1 (IntAct/BioGRID) [PMID 32707033]; TRAV20 (BioGRID) [PMID 33961781]; TRIM67 (BioGRID) [PMID 36215168]; TRIP13 (IntAct/BioGRID) [PMID 32707033].
POMK interacts with TSHR (BioGRID) [PMID 33961781]; TSPAN31 (BioGRID) [PMID 33961781]; TUBG1 (IntAct/BioGRID) [PMID 32707033]; TYW1B (IntAct/BioGRID) [PMID 26186194, 28514442]; UBQLN2 (BioGRID) [PMID 30442662]; UGGT1 (IntAct/BioGRID) [PMID 32707033]; USP30 (IntAct/BioGRID) [PMID 26186194, 28514442, 33961781]; VIPR1 (BioGRID) [PMID 33961781]; VIPR2 (IntAct/BioGRID) [PMID 28514442, 33961781]; VIRMA (BioGRID) [PMID 29507755]; VKORC1 (IntAct/BioGRID) [PMID 32707033]; WLS (IntAct/BioGRID) [PMID 32707033]; XPO1 (IntAct/BioGRID) [PMID 32707033]; XPOT (IntAct/BioGRID) [PMID 32707033]; XYLT2 (IntAct/BioGRID) [PMID 26186194, 28514442, 32707033, 33961781]; YIF1A (BioGRID) [PMID 26186194]; YIF1B (IntAct/BioGRID) [PMID 32707033, 33961781]; ZDHHC6 (IntAct/BioGRID) [PMID 26186194, 28514442, 32707033, 33961781].